Organism: Homo sapiens
Source: Enrichr library Rare Diseases AutoRIF Gene Lists
Set type: genes associated with a disease
Resource: https://amp.pharm.mssm.edu/geneshot/

Genes (107):
ACCS, ADM, ADRA2A, AHR, ANG, APC, ARMC5, ATM, ATP1A1, ATR, BCR, CA2, CASP3, CASP7, CCNB1, CD34, CD36, CD4, CDK1, CDK4, CDKN1A, CDKN1C, CDKN2A, CEACAM5, CRH,
CTNNB1, CXCR4, CYP11A1, CYP11B1, CYP11B2, CYP17A1, CYP19A1, CYP1A1, CYP21A2, CYP3A4, CYP3A5, DDT, EGF, EGFR, ERCC1, EZH2, FAP, GAN, GATA4, GATA6, GIP, GNAS, HCCS, HP, HSD17B2,
HSD3B2, IGF1, IGF1R, IGF2, IGF2R, IGFBP3, INHA, JAK2, KCNJ5, KIT, MARCO, MC2R, MDM2, MEN1, MIB1, MKI67, MLANA, MSH2, MTOR, MYC, NF1, NODAL, NR0B1, NR5A1, OAT,
PAX8, PCNA, PDE11A, PGP, PIK3CA, POLE, POLI, POMC, PRKACA, PRKAR1A, PRL, PTEN, RARRES2, RB1, REN, RET, RRM1, SCARB1, SF1, SHBG, SHH, SMAD2, SRC, STAR, TAT,
TCF21, TERT, TGFB1, TOP2A, TP53, VIP, ZNRF3

Set: Adrenocortical carcinoma
